unopposed
Homo sapiens, Harmonizome dataset GeneRIF Biological Term Annotations

Set type: biological term
Association: gene-biological term associations from literature-supported statements describing functions of genes
Measurement: association by literature curation

Genes (16):
- ANGPT1 (angiopoietin 1)
- STAT3 (signal transducer and activator of transcription 3)
- GJB1 (gap junction protein beta 1)
- NOS1 (nitric oxide synthase 1)
- MMP3 (matrix metallopeptidase 3)
- NFKB1 (nuclear factor kappa B subunit 1)
- MAPK14 (mitogen-activated protein kinase 14)
- TP53 (tumor protein p53)
- ANGPT2 (angiopoietin 2)
- SERPINA1 (serpin family A member 1)
- MMP1 (matrix metallopeptidase 1)
- MMP9 (matrix metallopeptidase 9)
- OSM (oncostatin M)
- IL1RN (interleukin 1 receptor antagonist)
- JUN (Jun proto-oncogene, AP-1 transcription factor subunit)
- AGT (angiotensinogen)
